Organism: Candidozyma auris
Source: Gene Ontology annotations
Aspect: molecular function
Evidence codes: IEA electronic annotation

Genes annotated directly (2):
- CJI97_003315: enables, IEA
- CJI97_004358: enables, IEA

GO term: phosphatidylserine decarboxylase activity
Catalysis of the reaction: H+ + phosphatidyl-L-serine = CO2 + phosphatidylethanolamine.
Identifier: GO:0004609
Parent terms: is a carboxy-lyase activity
